Antiinflammatory agents, non-steroids
Homo sapiens, DGIdb

Targets (21):
- AGT (angiotensinogen): PharmGKB
- MMP10 (matrix metallopeptidase 10): PharmGKB
- IL22RA2 (interleukin 22 receptor subunit alpha 2): PharmGKB
- CYP2C9 (cytochrome P450 family 2 subfamily C member 9): PharmGKB
- DRD2 (dopamine receptor D2): PharmGKB
- HLA-DRB1 (major histocompatibility complex, class II, DR beta 1): PharmGKB
- CTLA4 (cytotoxic T-lymphocyte associated protein 4): PharmGKB
- DBH (dopamine beta-hydroxylase): PharmGKB
- CRP (C-reactive protein): PharmGKB
- IL10 (interleukin 10): PharmGKB
- PTGS1 (prostaglandin-endoperoxide synthase 1): PharmGKB
- BDNF (brain derived neurotrophic factor): PharmGKB
- VKORC1 (vitamin K epoxide reductase complex subunit 1): PharmGKB
- KL (klotho): PharmGKB
- PTGS2 (prostaglandin-endoperoxide synthase 2): PharmGKB
- HTR2A (5-hydroxytryptamine receptor 2A): PharmGKB
- COMT (catechol-O-methyltransferase): PharmGKB
- CDKN2B-AS1 (CDKN2B and CDKN2A antisense cis and trans regulatory RNA 1): PharmGKB
- MMP1 (matrix metallopeptidase 1): PharmGKB
- ALOX15 (arachidonate 15-lipoxygenase): PharmGKB
- OPRM1 (opioid receptor mu 1): PharmGKB
